Organism: Homo sapiens
Source: Harmonizome dataset GeneRIF Biological Term Annotations
Set type: biological term
Association: gene-biological term associations from literature-supported statements describing functions of genes
Measurement: association by literature curation

Genes (13):
- NEUROG1 (neurogenin 1)
- ABCG2 (ATP binding cassette subfamily G member 2 (JR blood group))
- EGFR (epidermal growth factor receptor)
- TYMS (thymidylate synthetase)
- IGF1R (insulin like growth factor 1 receptor)
- CCR6 (C-C motif chemokine receptor 6)
- ERCC1 (ERCC excision repair 1, endonuclease non-catalytic subunit)
- UGT1A1 (UDP glucuronosyltransferase family 1 member A1)
- ERCC2 (ERCC excision repair 2, TFIIH core complex helicase subunit)
- GSTM1 (glutathione S-transferase mu 1)
- MIR19A (microRNA 19a)
- CDKN2A (cyclin dependent kinase inhibitor 2A)
- CCL20 (C-C motif chemokine ligand 20)

Set: folfox
